GABA catabolic process
Danio rerio, Gene Ontology annotations

The chemical reactions and pathways resulting in the breakdown of gamma-aminobutyric acid (GABA).

Identifier: GO:0009450
Synonyms: 4-aminobutanoate catabolic process; 4-aminobutanoate catabolism; 4-aminobutyrate catabolic process; 4-aminobutyrate catabolism; GABA catabolism; gamma-aminobutyric acid breakdown
Parent terms: is a amino acid catabolic process; is a non-proteinogenic amino acid catabolic process
Aspect: biological process
Evidence codes: IBA biological aspect of ancestor; IEA electronic annotation; ISS sequence or structural similarity

Genes annotated directly (2):
- abat (4-aminobutyrate aminotransferase): involved in, IBA
- aldh5a1 (aldehyde dehydrogenase 5 family, member A1 (succinate-semialdehyde dehydrogenase)): acts upstream of or within, ISS | involved in, IEA; IBA
